Organism: Caenorhabditis elegans
Source: Gene Ontology annotations
Aspect: biological process
Evidence codes: IMP mutant phenotype

Genes annotated directly (1):
- mlk-1 (Mitogen-activated protein kinase kinase kinase mlk-1): involved in, IMP (has input kgb-1) PMID:22388962

Further genes annotated to more specific terms (3):
- fem-3 (Sex-determination protein fem-3)
- oma-1 (CCCH-type zinc finger protein oma-1)
- oma-2 (CCCH-type zinc finger protein oma-2)

GO term: positive regulation of protein phosphorylation
Any process that activates or increases the frequency, rate or extent of addition of phosphate groups to amino acids within a protein.
Identifier: GO:0001934
Synonyms: positive regulation of protein amino acid phosphorylation; up regulation of protein amino acid phosphorylation; up-regulation of protein amino acid phosphorylation; upregulation of protein amino acid phosphorylation
Parent terms: is a regulation of protein phosphorylation; is a positive regulation of protein modification process; is a positive regulation of phosphorylation
Regulates: positively regulates protein phosphorylation
Child terms with annotated genes: positive regulation of protein kinase activity (3)
